Organism: Homo sapiens
Source: ChEA3, Enrichr query co-occurrence library
Content: the 300 genes that most often appear with the factor in gene lists submitted for enrichment analysis

Co-occurring genes (295):
LYPD4, AURKB, SLC6A2, MMP25, DMRT1, EGR1, YBX2, MELTF, CHD6, VSIG2, OTX2, TINAGL1, MAEL, TDRD9, RGS18, SYCP2, CACNA1A, CXCL10, FZD9, SYCE1, EMX2, ADH7, POU2F3, TDRD1, HOOK2,
BHLHE40, HORMAD1, CDH19, NAPSA, SOX30, PTP4A3, MNX1, MOV10L1, STAG3, CDKN1A, LGALS12, SOX9, FADS1, KHSRP, DMTF1, PIWIL1, OTX1, SLURP1, LOXL2, TDRD12, LGALSL, SPIC, RBM46, FOSB, COL1A1,
SMC1B, TBXT, PAEP, TNC, TRPM2, GBX2, IRF8, CELSR1, PAX7, S100G, NPPC, HOOK3, FOXI1, PDPK1, NCOA3, NR5A1, DMRT2, CPNE1, CPA4, PTGS2, ATF3, LCN2, S100A9, MOCOS, EN2,
PPARG, TAC1, SALL3, TTYH1, B4GALNT2, POU5F1, DPEP3, CDX2, PCDHB16, GUCA1A, WIF1, ALOX15, DUSP29, HECA, LEF1, ASZ1, IRF7, LHX1, SERPINE1, LRIG1, PLPPR3, DDR2, GATA3, LHFPL3, C1QTNF1,
FST, ANGPTL4, FANCA, LRP1B, ADAD1, GCM1, RFX4, POU4F1, SOAT2, EFNA2, CUX2, CXXC1, DLEC1, CRABP1, CCK, ARID5B, CSTB, ALDH3A1, HESX1, ONECUT2, RBM44, COLEC11, SLC25A31, PAX5, TULP2,
CPEB1, ACP3, PMEL, FOS, FOXH1, COL2A1, WT1, MRTFA, PCOLCE2, AGR2, CNTD1, DLX1, NOL6, ALPL, STK31, TFPI2, KCNN4, TEX101, NR0B1, ITGB4, HSF5, DLX3, HOXB13, PIWIL2, FETUB,
CLDN4, MYBL1, HOXD13, IL1B, LPAR1, LIN28A, PPP1R14A, PKN1, PRSS50, EOMES, SOX15, CCL2, GTPBP4, HOXC13, CACNA1E, PITX2, CCL5, FOXA1, GATA4, KRT8, SGK3, PKHD1, BRDT, ONECUT1, REC8,
POU2F2, SYT5, HOXD10, OASL, NFE2L3, ZFP42, RAB34, AIRE, TSPAN8, BIRC5, GTSF1, BCL6, PLA1A, ABCC2, ACY3, MEIOB, HOXD8, SOX2, WNT4, VAX2, LPL, ZBTB16, FSTL4, MEOX1, DSP,
GTF2A1L, LEFTY2, KASH5, PAX3, SOX17, STAT4, HOXD11, HOOK1, TRIM63, HOXA13, ZBTB32, DLGAP2, POU4F2, MMP13, EGR2, CA4, FOXG1, GPX7, FOSL1, HHEX, MYBL2, GSTA3, POU3F3, BOLL, PAX8,
GPAT2, S100A8, DDIT4L, LHX8, DMRTA2, PXDN, TRH, TNNT1, TERB1, ZIC1, CREB3L3, TEX14, TBX21, SIX1, IRX2, PCDH8, CDCA5, GDF15, DDN, NEUROD1, SPACA1, DMRTB1, MSX1, OAS3, EMX1,
CACNG6, UPB1, HSPB9, NEURL1, DHX15, ZBP1, LHX2, TNNC2, ZYG11A, MGAM, PRSS8, CD200R1, FOXB1, TAF7L, VGLL2, HORMAD2, ABCD1, MSX2, SLC15A1, RTP4, BCL3, LHX9, DLX2, PAX6, HNF4A,
PENK, PRDM16, FOXN4, AURKC, COMP, B3GNT3, SALL1, LRRC36, BARX2, PAQR9, XK, PRDM1, MYF6, SIX4, SP8, CCNB1, OLIG1, RIPPLY3, TNFRSF12A, GLIS3

Transcription factor: DMRTC2 (DMRT like family C2)
